Phenotype: resistance to chemicals: increased (4,4'-dipyridyl disulfide)
Species: Saccharomyces cerevisiae S288C
Database: Saccharomyces Genome Database phenotype annotations
Parent terms: is a resistance to chemicals: increased

Genes whose perturbation gives this phenotype (3):
- TIP41 (Tip41p): null, classical genetics PMID:18357452
- TAP42 (Tap42p): overexpression, classical genetics PMID:18357452
- SIT4 (type 2A-related serine/threonine-protein phosphatase SIT4): conditional, classical genetics, permissive temperature (25°C) PMID:18357452
